Organism: Saccharomyces cerevisiae
Source: Enrichr library PPI Hub Proteins
Set type: proteins that physically interact with the named protein or belong to its complex
Resource: http://amp.pharm.mssm.edu/X2K

Genes (208):
DPB3, RGD1, NTE1, LSM4, PAP1, NOC4, ARF2, APL3, GLT1, ERB1, SHE9, DPB2, NHP2, BRX1, UTP10, POR1, PIN4, CDC55, HRR25, BCH1, SLC1, SRB6, RPS0A, YTM1, PMR1,
NOP15, APL2, GEM1, UTP6, NOP14, URA7, MSN2, ROK1, TIF4631, SUP35, SMX2, BFR2, COX15, GPT2, SQT1, GAR1, SAC1, HMO1, CHS2, CCR4, REB1, RPL18A, OST1, DBP9, TYR1,
SUR2, NOP13, GCN5, ERG25, DNM1, NCL1, CIC1, ERG13, SCJ1, UTP23, ENP1, CDC27, FIP1, SUP45, CBF5, GCD14, TAF13, GPI17, TIF6, RCO1, MAK21, CSE1, VIP1, QCR2, UBP14,
TOM71, ZUO1, SEI1, ELO3, LSM6, CCL1, TYS1, ECM1, EAF3, SWI5, ABD1, RLI1, MRPL22, HCA4, MSH6, ERV25, COX13, NOT3, CEG1, ACC1, BEM1, KRE2, VID27, ICE2, ERP3,
ORC1, ERD2, NMD3, MCD1, YML6, PFS2, SMX3, TIF5, TPD3, MRD1, FAL1, YET1, TRS20, ESF1, YOR1, LOC1, NOP58, ULP2, SFB2, KIN82, SHQ1, SEC62, YME2, MAK5, SUA7,
VPS41, SPO7, SEC31, RIX7, RTS1, KRE33, SFR1, PWP2, RFX1, SKI3, GGC1, YNK1, IST1, ATP1, SLA1, NOP4, PTA1, FUN12, RTG2, PRP8, KRR1, SYC1, HHF1, DOA4, RPL2A,
KTR3, RPF2, NAT1, MED2, NOP7, RRP9, EGD2, FAP1, CGR1, MOT1, PRP43, YBP1, TAF1, CFT2, PSA1, CRD1, DPM1, BUD20, PCS60, SYS1, MSP1, HTB2, UGP1, COS7, KGD1,
OLE1, SCS3, FES1, LSM3, EMP24, TCB3, SEC16, HPR1, ERG24, UTP7, JJJ1, APL5, SEC1, ZRC1, RRP12, FUN30, NSA2, SEC7, YTA12, ROX3, NHP10, OXA1, PSE1, NIP7, IDP1,
CTP1, IPP1, SLX9, TAF6, CHS5, SWA2, ARP7, DBP8

Gene set: RPL4A
